Organism: Drosophila melanogaster
Source: FlyEnrichr library GO Biological Process 2018
Set type: genes annotated to a Gene Ontology biological process

Genes (17):
CG10096, CG10097, CG12268, CG1441, CG14893, CG17560, CG17562, CG30427, CG34342, CG4020, CG4770, CG5065, CG8303, CG8306, FarO, Sgp, wat

Gene list: wax biosynthetic process (GO:0010025)
